Gene group: Cofilin family (CFL)
Species: Homo sapiens
Database: HGNC gene groups
Description: Members of the Cofilin family are among the most abundant actin-binding proteins in cells, and appear to be present in all eukaryotes from mammals to plants. They are entirely composed of a single actin-depolymerising factor homology (ADF-H) domain. The most important physiological function of destrin/cofilins is to induce the disassembly of actin filaments. References: PMID:21850706, PMID:2156828.
Identifier: HGNC group 3713
Parent terms: subgroup of Actin-depolymerising factor homology domain containing

Members (3):
- CFL2 (cofilin 2)
- CFL1 (cofilin 1)
- DSTN (destrin, actin depolymerizing factor)
